GO term: lactosylceramide alpha-2,3-sialyltransferase activity
Species: Macaca mulatta
Database: Gene Ontology annotations
Description: Catalysis of the reaction: cytolipin-H + CMP-N-acetylneuraminate = alpha-N-acetylneuraminyl-2,3-beta-D-galactosyl-1,4-beta-D-glucosylceramide + CMP. Alpha-N-acetylneuraminyl-2,3-beta-D-galactosyl-1,4-beta-D-glucosylceramide is also known as GM3.
Identifier: GO:0047291
Parent terms: is a sialyltransferase activity
Aspect: molecular function
Evidence codes: IBA biological aspect of ancestor; IEA electronic annotation

Genes annotated directly (1):
- ST3GAL5 (ST3 beta-galactoside alpha-2,3-sialyltransferase 5): enables, IEA; IBA
